Phenotype: increased interleukin-12b secretion
Species: Mus musculus
Database: Mouse Genome Informatics, Mammalian Phenotype annotations of single-gene genotypes
Description: increase in the production or release of the p40 cytokine subunit that is a component of both interleukin-12 and interleukin-23
Identifier: MP:0008669
Synonyms: increased IL-12b secretion; increased IL-12p40 secretion; increased IL-23b secretion; increased IL-23p40 secretion; increased interleukin-12 beta chain secretion; increased interleukin-12p40 secretion
Parent terms: is a abnormal interleukin-12b secretion

Genes whose perturbation gives this phenotype (14):
- Prdx5 (peroxiredoxin 5): Prdx5<tm1.1(KOMP)Vlcg>/Prdx5<tm1.1(KOMP)Vlcg> PMID:30044981
- Tnip1 (TNFAIP3 interacting protein 1): Tnip1<tm1.1Pcoh>/Tnip1<tm1.1Pcoh> PMID:21606507
- Nfkbid (nuclear factor of kappa light polypeptide gene enhancer in B cells inhibitor, delta): Nfkbid<tm1Ktak>/Nfkbid<tm1Ktak> PMID:16413922
- Irak3 (interleukin-1 receptor-associated kinase 3): Irak3<tm1Flv>/Irak3<tm1Flv> PMID:12150927
- Prap1 (proline-rich acidic protein 1): Prap1<tm1Lex>/Prap1<tm1Lex> PMID:32629119
- Map3k8 (mitogen-activated protein kinase kinase kinase 8): Map3k8<M1Btlr>/Map3k8<M1Btlr>
- Cd200r1 (CD200 receptor 1): Cd200r1<tm1.1Rmgo>/Cd200r1<tm1.1Rmgo> PMID:17667818
- Lgals3 (lectin, galactose binding, soluble 3): Lgals3<tm1Ftl>/Lgals3<tm1Ftl> PMID:16723706
- Zc3h12a (zinc finger CCCH type containing 12A): Zc3h12a<tm1Aki>/Zc3h12a<tm1Aki> PMID:19322177
- Arrb2 (arrestin, beta 2): Arrb2<tm1Rjl>/Arrb2<tm1Rjl> PMID:16378096
- Mefv (Mediterranean fever): Mefv<tm5.1(MEFV)Chae>/Mefv<tm5.1(MEFV)Chae> PMID:21600797
- Socs4 (suppressor of cytokine signaling 4): Socs4<m1Nch>/Socs4<m1Nch> PMID:24809749
- Nfil3 (nuclear factor, interleukin 3, regulated): Nfil3<tm1Pbro>/Nfil3<tm1Pbro> PMID:24442434
- Unc93b1 (unc-93 homolog B1, TLR signaling regulator): Unc93b1<tm1.1Kmiy>/Unc93b1<tm1.1Kmiy> PMID:21683627
